# geranylgeranyl diphosphate catabolic process

Organism: Sus scrofa
Source: Gene Ontology annotations
Aspect: biological process
Evidence codes: IEA electronic annotation

The chemical reactions and pathways resulting in the breakdown of geranylgeranyl diphosphate.

Genes annotated directly (1):
- PLPP6: involved in, IEA

Identifier: GO:1902247
Synonyms: geranylgeranyl diphosphate breakdown; geranylgeranyl diphosphate catabolism; geranylgeranyl diphosphate degradation
Parent terms: is a phospholipid catabolic process; is a terpenoid catabolic process; is a geranylgeranyl diphosphate metabolic process
